dolichyl-phosphate-mannose-protein mannosyltransferase complex
Homo sapiens, Enrichr library Jensen COMPARTMENTS

Set type: proteins located in a subcellular compartment
Resource: http://compartments.jensenlab.org/

Genes (17):
NCAN POMGNT1 GAS1 PLAU ALG1 LCMT1 SYVN1 FKRP POMT1 DAG1 DPAGT1 MGAT4C SEC61A1 POMT2 FKTN ACE2 SEC63
